Transcription factor: HOXC6 (homeobox C6)
Species: Homo sapiens
Database: TFLink, small- and large-scale evidence

Targets (1020):
AAGAB, AAMDC, ABCB10, ABCB8, ABCF1, ACAD10, ACP2, ACTMAP, ACTR3C, ACTR5, ACY1, ADAT1, ADD3, ADGRF3, AEN, AFG1L, AGPAT5, AGR2, AHSA2P, AIMP2, AJUBA, AKAP19, AKT2, ALDH4A1, ALDH6A1,
ALDH7A1, ALG1, ALG3, ALG8, ALKBH2, ALKBH4, ALOXE3, AMN1, AMPD2, ANAPC5, ANGPTL4, ANKHD1, ANKHD1-EIF4EBP3, ANKMY2, ANKRD54, ANKS1A, ANLN, ANP32A, ANXA4, AP3B2, AP4M1, APH1A, APMAP, APOL1, APRT,
AREG, ARF1, ARFIP2, ARHGAP19, ARHGAP32, ARHGEF26, ARID4A, ARIH1, ARL2BP, ARL5A, ARMC10, ARMH4, ARV1, ASB3, ASH2L, ASXL2, ATAD2, ATAD3A, ATAD5, ATG16L1, ATG4C, ATOSA, ATP10B, ATP2B1, ATP5F1C,
ATP5F1D, ATP5IF1, ATP5PD, ATP6V1A, ATP6V1D, ATP8B1, ATP8B4, ATRN, ATXN2, AUP1, B9D2, BAZ2A, BBIP1, BBS4, BBS9, BDH1, BDP1, BIRC6, BLOC1S4, BMAL2, BMPR1A, BRAP, BRIX1, BRSK2, BSCL2,
BUD31, BZW2, C1orf198, C1QL4, C2CD3, C3orf52, C6orf120, C6orf62, C6orf89, CA11, CABYR, CACNA2D4, CACNB3, CACTIN, CACUL1, CAPN2, CAPZA2, CARD19, CARF, CARS2, CASD1, CAV1, CBFB, CBX3, CC2D2B,
CCDC107, CCDC137, CCDC163, CCDC28A, CCDC28A-AS1, CCDC32, CCDC6, CCDC77, CCNDBP1, CCNI2, CCNL1, CCT6B, CD109, CD320, CD44, CDC40, CDC42SE1, CDCA3, CDCA5, CDH24, CDK13, CDK4, CDKN1B, CDON, CENPL,
CENPO, CENPQ, CEP120, CEP44, CEP70, CEP89, CEP95, CERS6, CES2, CETN3, CFAP298, CFAP298-TCP10L, CFAP52, CFL1, CHMP7, CHP1, CHRAC1, CHTOP, CIAO2B, CIB2, CILK1, CITED2, CLASP2, CLCN3, CLDN12,
CLHC1, CLIC1, CLIC4, CLNS1A, CMTR1, CNBP, CNNM2, CNOT8, CNPPD1, COA6, COG2, COG4, COMMD4, COPS2, COQ8A, CORO1C, CORO7, CORO7-PAM16, COX19, COX7C, CPAP, CPNE1, CPSF4, CRAT, CRIPAK,
CRTAP, CRYZ, CSAD, CSNK1D, CSNK1G1, CSNK2B, CTDNEP1, CTDSPL2, CTH, CTNNBL1, CTNS, CUL4A, CUTA, CUX1, CWC25, CXCL3, CXXC1, CYB561D2, CYB5D2, CYP51A1, CYSTM1, DACT3, DAZAP2, DCAF13, DCP1B,
DCP2, DDB2, DDIT4, DDRGK1, DDX11, DDX49, DDX5, DDX54, DDX55, DEPDC1B, DEPDC4, DESI1, DHPS, DLL4, DMAC2, DNAJB12, DNAJB4, DNAJB9, DNAJC10, DNAJC14, DNASE2, DOLK, DPF2, DPP8, DRAM1,
DRC9, DRG2, DUSP28, DUSP6, DUT, DYNC2I1, DYNLL1, DYRK1A, DYRK3, EED, EEF1AKMT3, EEF2K, EFHC1, EGLN2, EGR1, EIF2S1, EIF3G, EIF3H, EIF3L, EIPR1, ELF1, ELL3, ELOVL1, ELP2, ELP3,
EMC3, EMC4, EML6, ENAH, ENSA, EPB41L5, EPM2AIP1, ERAP1, ERC1, ERCC2, ERCC5, ERH, ETF1, ETFA, ETFBKMT, EXD1, EXOC8, EXOSC9, F2RL1, FAAP24, FAM168A, FAM222B, FAM47E, FANCC, FAR2,
FASTK, FBXL13, FBXO15, FBXO8, FBXO9, FBXW7, FDXR, FEM1B, FGFR1OP2, FHIP1B, FIGNL1, FIZ1, FLAD1, FNIP1, FOS, FOXM1, FOXP2, FRMD3, FRYL, FSIP1, FZD1, FZD4, GABARAP, GABPB1, GANC,
GAPDH, GAR1, GART, GAS2L3, GATM, GCHFR, GDAP1, GDPGP1, GFER, GGA1, GGA3, GGCX, GGPS1, GID8, GLUL, GMCL1, GNL3, GORASP2, GOT1, GPANK1, GPATCH11, GPRASP3, GPRC5A, GSS, GSTCD,
GTF2H5, GTF3C2, GTF3C5, GTPBP2, H2AC4, H2AC6, H2AZ2, H2BC4, HAUS5, HBS1L, HDAC3, HDLBP, HECTD4, HENMT1, HERC1, HEXB, HFM1, HILPDA, HINT1, HM13, HMGA2, HMGCS1, HMGXB4, HMOX2, HNRNPA2B1,
HNRNPAB, HNRNPH1, HOXA7, HRK, HSP90B1, HSPA8, HTRA2, HTT, HYAL2, IER2, IER3, IER3IP1, IFRD1, IFT172, IGFBP3, IGSF8, IL23A, IL5, IMMT, IMP3, ING1, ING4, INKA2, INO80B, INO80B-WBP1,
INO80E, INSIG1, INTS12, INTS13, IPO4, IQCH, ITFG2, IVD, IWS1, KATNBL1, KBTBD4, KCTD13, KCTD2, KCTD21, KDM1A, KDM2B, KDM3A, KDM4C, KHDRBS1, KHSRP, KIF26A, KIF3A, KIFC2, KLF7, KNTC1,
KPNA3, KRR1, LACTB2, LAD1, LAMA3, LAMC2, LANCL2, LARP1, LARP4, LETM1, LIG1, LIMA1, LIN52, LMO7, LRP10, LRRC1, LRRC27, LRRC40, LRRC46, LRRC61, LRTOMT, LRWD1, LSM11, LSM2, LSR,
LTAP1, LTBP1, LTBP4, LUC7L2, LYPD5, LYRM7, LZTR1, MAD2L1BP, MAEA, MAF1, MAP3K1, MAP3K11, MAP3K5, MAPK10, MAPK6, MAPT, MARCHF6, MARCHF7, MARK3, MATCAP2, MAZ, MBTD1, MCCC1, MCFD2, MCM7,
MCOLN1, MDH2, MEAK7, MED22, MEF2C, MEGF8, MEMO1, METTL1, METTL4, MICAL3, MICB, MIGA2, MINDY2, MKLN1, MLH1, MMACHC, MMADHC, MME, MMUT, MOSPD3, MPV17, MPV17L2, MRNIP, MRPL33, MRPL4,
MRPL45, MRPL51, MRPL58, MRPS10, MRPS18B, MRPS27, MRPS7, MSH5, MSRB2, MT1E, MTF2, MTFR2, MTR, MUS81, MVB12A, MYCBPAP, MYCL, MYH9, MYO19, MYO7A, MYO9A, NAA16, NAA50, NAIF1, NAMPT,
NBEAL1, NBPF1, NCAPD2, NCAPG2, NDC1, NDC80, NDUFA13, NDUFB8, NDUFC2, NDUFC2-KCTD14, NDUFS3, NEK8, NFX1, NFYC, NIF3L1, NIPA1, NIT1, NLGN1, NME6, NMRAL1, NOB1, NOL3, NOL8, NOL9, NOLC1,
NOP2, NPRL2, NR1H3, NR2C1, NR4A3, NRBF2, NRP1, NSA2, NSMCE2, NTAQ1, NTMT1, NUBPL, NUDCD3, NUDT21, NUDT6, NUFIP2, NUP188, NUP37, NUP50, NUSAP1, OGFOD1, OIP5, ORC2, OS9, OSBPL10,
OSBPL8, OVCA2, PACRG, PAN2, PAQR4, PARP3, PARPBP, PAWR, PBRM1, PC, PCBP2, PCF11, PCID2, PCNX3, PDAP1, PDK1, PDK4, PEF1, PER1, PEX1, PEX26, PFDN2, PGRMC2, PHAX, PHLDA1,
PHOSPHO1, PHTF2, PIAS4, PIBF1, PIGK, PIGW, PIWIL4, PKM, PKMYT1, PKP4, PLBD1, PLCXD2, PLEC, PLEKHB2, PLEKHH1, PMS2, PNKD, PNKP, POC5, POLG, POLK, POLR1C, POLR1D, POLR1F, POLR1G,
POLR2E, POLR2K, POLR3B, POLR3D, POM121, POP1, PPAN, PPIL3, PPM1H, PPME1, PPP1R10, PPP1R13L, PPP1R14B, PPP1R2, PPP2R5E, PPP6C, PPP6R1, PPP6R2, PPT1, PPT2, PRDM1, PRKAB2, PRKN, PRPF38B, PRPSAP1,
PRR11, PRRT1, PRSS3, PSD, PSMB10, PSMB7, PSMB9, PSMG3, PTCD1, PTGES3, PTPA, PTPN13, PTPN23, PTPRO, PTRHD1, PUF60, PUS7L, QPCTL, RAB6A, RABGAP1L, RABGEF1, RABL6, RACK1, RAD1, RAD23B,
RAD50, RAD51, RAD52, RAD9A, RANBP3, RAP1GDS1, RAPGEF6, RASGRF2, RBBP4, RBL1, RBL2, RBM12, RBM33, RBM48, RCOR3, RDH11, RELL2, RERE, RETREG2, REXO2, RFX3, RGL2, RIDA, RITA1, RMDN1,
RNASEH2A, RNF111, RNF14, RNF181, RNF187, RNF216, RNF34, RNF38, RPF2, RPL23A, RPL24, RPL31, RPL34, RPL37, RPL39L, RPL7A, RPL8, RPLP1, RPS11, RPS15A, RPS2, RPS27A, RPS27L, RPS6KA5, RPS9,
RRP9, RSF1, RSRC2, RTCA, S100A6, SACK1E, SAP30L, SASS6, SCAMP2, SCARB2, SCN5A, SCP2, SCYL2, SDCBP, SDF2L1, SDHAF1, SEC22C, SEC24A, SEC31A, SECISBP2L, SELENOI, SELENOK, SENP8, SEPSECS, SEPTIN2,
SERAC1, SERGEF, SERINC3, SERINC5, SERP1, SERPINB5, SETD1A, SETD5, SETD9, SF3B1, SF3B3, SFMBT1, SGPP1, SH2D6, SH3BGRL3, SH3RF2, SH3TC2, SHARPIN, SHLD3, SHOC2, SHPK, SIDT1, SIRAL2, SKA2, SKIDA1,
SLC12A9, SLC16A6, SLC17A5, SLC25A1, SLC25A3, SLC25A39, SLC27A5, SLC35D3, SLC35H1, SLC38A1, SLC38A2, SLC39A6, SLC39A9, SLC4A1AP, SLFN5, SMARCA2, SMARCA4, SMARCAL1, SMG7, SMKR1, SNRNP200, SNRPA, SNRPB2, SNRPD2, SNX13,
SOCS4, SOCS7, SORBS1, SP4, SPAG7, SPATA2, SPATS2L, SPECC1, SPINK4, SPINT1, SPRTN, SPTAN1, SRP14, SRP54, SSBP1, STARD3NL, STARD9, STK4, STN1, STX18, STX8, STYXL1, SUPT3H, SUPT4H1, SUPT7L,
SUV39H2, SWSAP1, SYNGAP1, SYNGR4, SYNJ1, SYNJ2BP-COX16, SYT8, TAF11, TAF15, TAF1B, TAF6L, TAFA2, TAPBPL, TAS1R1, TBC1D2, TBK1, TBX6, TCF12, TDRD3, TEDC2, TEFM, TENT4A, TFCP2, TGDS, TGS1,
THAP5, THRAP3, THTPA, TIMM10B, TIMM21, TIPIN, TLCD1, TMCC3, TMED10, TMED2, TMEM106B, TMEM106C, TMEM115, TMEM128, TMEM143, TMEM170A, TMEM177, TMEM184A, TMEM232, TMEM243, TMEM248, TMEM259, TMEM267, TMEM39A, TMEM39B,
TMEM44, TMEM87A, TMEM91, TMEM9B, TNPO2, TOMM22, TOMM40, TOMM7, TP53I13, TPK1, TPST1, TPT1, TPX2, TRA2A, TRAPPC13, TRAPPC3, TRIM23, TRIM25, TRIM27, TRIM29, TRIM32, TRIM39, TRIM41, TRIM56, TRIM7,
TRIT1, TRMO, TRMT13, TRNAU1AP, TRPM6, TSEN2, TSLIG1, TSLIG2, TSNAX, TSNAX-DISC1, TSPAN12, TSSK6, TTC13, TTPAL, TUFT1, TXNDC11, TYMP, TYW3, UBAP2L, UBE2I, UBE2L3, UBE2V1, UBE2Z, UBE3A, UBE4A,
UBN2, UBP1, UBQLN1, UBR4, UBR5, UGGT1, ULK3, UPP1, UQCR10, USP15, USP3, USP35, USP38, USP42, USP53, USP54, USPL1, UTP11, UTP18, UVRAG, UVSSA, VAV2, VEGFA, VILL, VPS39,
VRK3, VWDE, WASF1, WASF2, WASHC5, WBP4, WDFY2, WDHD1, WDR12, WDR18, WDR27, WDR38, WDR55, WDR81, XKR9, XPC, XPOT, XRCC6, YARS2, YBX3, YDJC, YEATS4, YIPF3, YTHDC2, YWHAZ,
ZBTB3, ZBTB35, ZBTB9, ZC3H12D, ZC3HC1, ZCWPW1, ZDHHC12, ZFAND2A, ZFAND2B, ZFHX2, ZFP36L2, ZFPL1, ZMAT5, ZMYND8, ZNF121, ZNF180, ZNF212, ZNF280D, ZNF398, ZNF410, ZNF451, ZNF473, ZNF524, ZNF552, ZNF598,
ZNF622, ZNF646, ZNF668, ZNF691, ZNF692, ZNF707, ZNF74, ZNF740, ZNF79, ZNF8, ZNF839, ZNF860, ZNFX1, ZNHIT2, ZSCAN2, ZSWIM9, ZWILCH, ZWINT, ZZEF1, ZZZ3
